microRNA set: adenylylsulfatase activity (GO:0047627)
Species: Homo sapiens
Database: miEAA, GO Annotations indirect mature

microRNAs (4):
- hsa-miR-625-5p
- hsa-miR-217-5p
- hsa-miR-143-3p
- hsa-miR-331-3p
